GO term: axonogenesis involved in innervation
Species: Sus scrofa
Database: Gene Ontology annotations
Description: The neurite development process that generates a long process of a neuron, as it invades a target tissue.
Identifier: GO:0060385
Parent terms: is a axonogenesis; part of innervation
Aspect: biological process
Evidence codes: IBA biological aspect of ancestor; IEA electronic annotation

Genes annotated directly (1):
- NPTX1 (neuronal pentraxin 1): involved in, IBA

Genes annotated directly: involved in, IEA (6):
- ECE1 (endothelin converting enzyme 1)
- EDN1 (endothelin 1)
- EDNRA (endothelin receptor type A)
- NPR2 (natriuretic peptide receptor 2)
- NRP1 (neuropilin 1)
- NTRK1 (neurotrophic receptor tyrosine kinase 1)
